PDE3A (Homo sapiens): relations recorded in MSigDB transcription factor motif sets

PDE3A has its expression controlled by ETS2; REPIN1; TCF3; TFAP4.